# positive regulation of mRNA processing

Organism: Escherichia coli K-12
Source: Gene Ontology annotations
Aspect: biological process
Evidence codes: IMP mutant phenotype

Any process that activates or increases the frequency, rate or extent of mRNA processing.

Genes annotated directly (1):
- clsC (cardiolipin synthase C): acts upstream of or within, IMP PMID:39842605

Identifier: GO:0050685
Synonyms: up regulation of mRNA processing; up-regulation of mRNA processing; upregulation of mRNA processing
Parent terms: is a regulation of mRNA processing; is a positive regulation of mRNA metabolic process
Regulates: positively regulates mRNA processing
